Pathway: PID_WNT_CANONICAL_PATHWAY
Species: Rattus norvegicus
Database: MSigDB C2, Enrichment Map gene sets
Note: members projected from human orthologs

Genes (19):
Ctnnb1, Fzd5, Dvl1, Lrp6, Cul3, Apc, Gsk3b, Gsk3a, Nkd2, Klhl12, Dvl3, Pi4k2a, Pip5k1b, Ppp2r5a, Axin1, Cav1, Wnt3a, Ranbp3, Csnk1g1
